Organism: Homo sapiens
Source: Harmonizome dataset GWASdb SNP-Disease Associations
Set type: disease
Association: gene-disease associations by manual GWAS curation
Measurement: genetic association by data aggregation from genome-wide association and other genetic association studies

Genes (14):
- MICB (MHC class I polypeptide-related sequence B)
- PLCE1 (phospholipase C epsilon 1)
- RBFOX1 (RNA binding fox-1 homolog 1)
- CCHCR1 (coiled-coil alpha-helical rod protein 1)
- COL9A3 (collagen type IX alpha 3 chain)
- CPEB4 (cytoplasmic polyadenylation element binding protein 4)
- PIGN (phosphatidylinositol glycan anchor biosynthesis class N)
- GRK6 (G protein-coupled receptor kinase 6)
- AKAP1 (A-kinase anchoring protein 1)
- GABRB1 (gamma-aminobutyric acid type A receptor subunit beta1)
- DBN1 (drebrin 1)
- GPM6A (glycoprotein M6A)
- STK24 (serine/threonine kinase 24)
- TCF7L1 (transcription factor 7 like 1)

Gene list: dengue disease
A viral infectious disease that results_in infection, has_material_basis_in Dengue virus [NCBITaxon:12637] with four serotypes (Dengue virus 1, 2, 3 and 4), which are transmitted_by Aedes mosquito bite. The infection has_symptom fever, has_symptom severe headache, has_symptom severe pain behind the eyes, has_symptom joint pain, has_symptom muscle and bone pain, has_symptom rash, and has_symptom mild bleeding. (Human Disease Ontology, DOID_12205)
Link: http://jjwanglab.org/gwasdb/gwasdb2/gwasdb2/go_trait/DOID:12205
